GO term: trans-L-3-hydroxyproline dehydratase activity
Species: Xenopus laevis
Database: Gene Ontology annotations
Description: Catalysis of the reaction: trans-L-3-hydroxyproline = 1-pyrroline-2-carboxylate + H2O + H+.
Identifier: GO:0050346
Parent terms: is a hydro-lyase activity
Aspect: molecular function
Evidence codes: IEA electronic annotation

Genes annotated directly (1):
- l3hypdh.L (L-3-hydroxyproline dehydratase (trans-) L homeolog): enables, IEA
